# spinocerebellar ataxia 27B

Organism: Rattus norvegicus
Source: Alliance of Genome Resources disease annotations
Evidence codes: IEA electronic annotation

An autosomal dominant cerebellar ataxia that is characterized by the onset of gait and appendicular ataxia in adulthood, usually around age 55 (range 30 to late eighties) and has material basis in heterozygous GAA(n) trinucleotide repeat expansion in the FGF14 gene on chromosome 13q33.

Associated genes (1):
- Fgf14 (fibroblast growth factor 14): implicated via orthology, IEA based on FGF14 (Hsa)

Identifier: DOID:0061137
Synonyms: SCA27B; spinocerebellar ataxia 27B, late-onset; spinocerebellar ataxia type 27B
Parent terms: is a autosomal dominant cerebellar ataxia
